# Dexamethasone 21-acetate

Organism: Homo sapiens
Source: DSigDB
Evidence: approved drug, PubChem bioassay activity

Targets (6):
- ABCC1 (ATP binding cassette subfamily C member 1 (ABCC1 blood group))
- AR (androgen receptor): Potency 0.0143 uM; Potency 0.015 uM; Ratio Potency (uM) 1.55719 uM; Potency 1.8156 uM
- HIF1A (hypoxia inducible factor 1 subunit alpha): Potency 0.0079 uM
- ABCB1 (ATP binding cassette subfamily B member 1)
- NR3C1 (nuclear receptor subfamily 3 group C member 1): Ratio Potency (uM) 0.015089 uM; Ratio Potency (uM) 0.0188658 uM; Potency 0.0204 uM
- CFTR (CF transmembrane conductance regulator)
